# bacillus

Organism: Homo sapiens
Source: Harmonizome dataset GeneRIF Biological Term Annotations
Set type: biological term
Association: gene-biological term associations from literature-supported statements describing functions of genes
Measurement: association by literature curation

Genes (20):
- C1QBP (complement C1q binding protein)
- ITGB1 (integrin subunit beta 1)
- PHEX (phosphate regulating endopeptidase X-linked)
- CTSB (cathepsin B)
- HIF1A (hypoxia inducible factor 1 subunit alpha)
- MMP3 (matrix metallopeptidase 3)
- EZR (ezrin)
- HMOX1 (heme oxygenase 1)
- IL4 (interleukin 4)
- PPARG (peroxisome proliferator activated receptor gamma)
- CXCL8 (C-X-C motif chemokine ligand 8)
- RAPGEF3 (Rap guanine nucleotide exchange factor 3)
- MMP9 (matrix metallopeptidase 9)
- IL12B (interleukin 12B)
- TP53 (tumor protein p53)
- GSK3A (glycogen synthase kinase 3 alpha)
- TLR6 (toll like receptor 6)
- TLR2 (toll like receptor 2)
- PRKAR2A (protein kinase cAMP-dependent type II regulatory subunit alpha)
- MBL2 (mannose binding lectin 2)
